Organism: Homo sapiens
Source: Harmonizome dataset Reactome Pathways
Set type: pathway
Association: protein-pathway associations from curated pathways
Measurement: association by literature curation

Genes (100):
- GAB1 (GRB2 associated binding protein 1)
- VAV1 (vav guanine nucleotide exchange factor 1)
- FGF18 (fibroblast growth factor 18)
- KITLG (KIT ligand)
- MIR26A2 (microRNA 26a-2)
- ERBB4 (erb-b2 receptor tyrosine kinase 4)
- FOXO3 (forkhead box O3)
- CHUK (component of inhibitor of nuclear factor kappa B kinase complex)
- FGF1 (fibroblast growth factor 1)
- TNRC6C (trinucleotide repeat containing adaptor 6C)
- EREG (epiregulin)
- CDKN1A (cyclin dependent kinase inhibitor 1A)
- CD28 (CD28 molecule)
- NRG2 (neuregulin 2)
- FGF16 (fibroblast growth factor 16)
- AKT3 (AKT serine/threonine kinase 3)
- AGO3 (argonaute RISC catalytic component 3)
- CREB1 (cAMP responsive element binding protein 1)
- FGF10 (fibroblast growth factor 10)
- TNRC6B (trinucleotide repeat containing adaptor 6B)
- PTEN (phosphatase and tensin homolog)
- PIK3CD (phosphatidylinositol-4,5-bisphosphate 3-kinase catalytic subunit delta)
- AGO2 (argonaute RISC catalytic component 2)
- FGF7 (fibroblast growth factor 7)
- NRG1 (neuregulin 1)
- PDGFRA (platelet derived growth factor receptor alpha)
- FOXO4 (forkhead box O4)
- PTPN11 (protein tyrosine phosphatase non-receptor type 11)
- HBEGF (heparin binding EGF like growth factor)
- FGF3 (fibroblast growth factor 3)
- RPS6KB2 (ribosomal protein S6 kinase B2)
- FGF6 (fibroblast growth factor 6)
- PIK3CB (phosphatidylinositol-4,5-bisphosphate 3-kinase catalytic subunit beta)
- KL (klotho)
- MDM2 (MDM2 proto-oncogene)
- BTC (betacellulin)
- TNRC6A (trinucleotide repeat containing adaptor 6A)
- AGO1 (argonaute RISC component 1)
- FGFR4 (fibroblast growth factor receptor 4)
- PIK3R1 (phosphoinositide-3-kinase regulatory subunit 1)
- KLB (klotho beta)
- CD19 (CD19 molecule)
- PIK3CA (phosphatidylinositol-4,5-bisphosphate 3-kinase catalytic subunit alpha)
- FOXO1 (forkhead box O1)
- ERBB3 (erb-b2 receptor tyrosine kinase 3)
- PIK3R3 (phosphoinositide-3-kinase regulatory subunit 3)
- TRIB3 (tribbles pseudokinase 3)
- AGO4 (argonaute RISC component 4)
- FRS2 (fibroblast growth factor receptor substrate 2)
- CDKN1B (cyclin dependent kinase inhibitor 1B)
- FYN (FYN proto-oncogene, Src family tyrosine kinase)
- FGF8 (fibroblast growth factor 8)
- AKT1S1 (AKT1 substrate 1)
- NRG4 (neuregulin 4)
- THEM4 (thioesterase superfamily member 4)
- EGFR (epidermal growth factor receptor)
- PDGFRB (platelet derived growth factor receptor beta)
- MIR26A1 (microRNA 26a-1)
- PIK3R2 (phosphoinositide-3-kinase regulatory subunit 2)
- AKT1 (AKT serine/threonine kinase 1)
- AKT2 (AKT serine/threonine kinase 2)
- FGF22 (fibroblast growth factor 22)
- MLST8 (MTOR associated protein MLST8)
- RICTOR (RPTOR independent companion of MTOR complex 2)
- BAD (BCL2 associated agonist of cell death)
- PDPK1 (3-phosphoinositide dependent protein kinase 1)
- FGF4 (fibroblast growth factor 4)
- FGF19 (fibroblast growth factor 19)
- TRAT1 (T cell receptor associated transmembrane adaptor 1)
- FGF23 (fibroblast growth factor 23)
- PDGFB (platelet derived growth factor subunit B)
- CASP9 (caspase 9)
- FGF20 (fibroblast growth factor 20)
- FGFR3 (fibroblast growth factor receptor 3)
- EGF (epidermal growth factor)
- PHLPP1 (PH domain and leucine rich repeat protein phosphatase 1)
- FGF2 (fibroblast growth factor 2)
- PDGFA (platelet derived growth factor subunit A)
- FGF5 (fibroblast growth factor 5)
- PHLPP2 (PH domain and leucine rich repeat protein phosphatase 2)
- ERBB2 (erb-b2 receptor tyrosine kinase 2)
- IRS1 (insulin receptor substrate 1)
- FGF9 (fibroblast growth factor 9)
- MTOR (mechanistic target of rapamycin kinase)
- LCK (LCK proto-oncogene, Src family tyrosine kinase)
- GSK3B (glycogen synthase kinase 3 beta)
- GRB2 (growth factor receptor bound protein 2)
- NR4A1 (nuclear receptor subfamily 4 group A member 1)
- IRS2 (insulin receptor substrate 2)
- MOV10 (Mov10 RNA helicase)
- FGF17 (fibroblast growth factor 17)
- CD80 (CD80 molecule)
- KIT (KIT proto-oncogene, receptor tyrosine kinase)
- CD86 (CD86 molecule)
- FGFR2 (fibroblast growth factor receptor 2)
- MAPKAP1 (MAPK associated protein 1)
- NRG3 (neuregulin 3)
- GSK3A (glycogen synthase kinase 3 alpha)
- FGFR1 (fibroblast growth factor receptor 1)
- TSC2 (TSC complex subunit 2)

Gene set: PI3K events in ERBB2 signaling
Link: http://www.reactome.org/PathwayBrowser/#/R-HSA-1963642
